Organism: Homo sapiens
Source: miEAA, miRWalk Diseases mature

microRNAs (1):
- hsa-miR-21-5p

microRNA set: Leiomyosarcoma
